Set: Negative Regulation of Leukocyte Degranulation (GO:0043301)
Species: Homo sapiens
Database: Enrichr library GO Biological Process 2026
Set type: genes annotated to a Gene Ontology biological process
Resource: http://www.geneontology.org/

Genes (9):
HLA-F, NCKAP1L, SPI1, CD300A, CCR2, FCGR2B, CD84, LGALS9, CEACAM1
